GO0043548 phosphatidylinositol 3 kinase binding
Homo sapiens, miEAA, miRWalk GO mature

microRNAs (73):
hsa-miR-497-5p, hsa-miR-152-3p, hsa-miR-192-5p, hsa-miR-206, hsa-miR-615-3p, hsa-miR-376c-3p, hsa-miR-130a-3p, hsa-miR-196a-5p, hsa-miR-98-5p, hsa-let-7e-5p, hsa-miR-138-5p, hsa-miR-320a-3p, hsa-miR-27b-3p, hsa-miR-126-3p, hsa-miR-34c-5p, hsa-miR-375-3p, hsa-miR-30a-5p, hsa-miR-195-5p, hsa-miR-449b-5p, hsa-miR-146a-5p, hsa-miR-34b-5p, hsa-let-7d-5p, hsa-miR-449a, hsa-miR-374b-5p, hsa-miR-7-5p,
hsa-miR-1-3p, hsa-miR-29a-3p, hsa-miR-148a-3p, hsa-miR-100-5p, hsa-miR-145-5p, hsa-miR-93-3p, hsa-miR-133b, hsa-miR-182-5p, hsa-let-7a-5p, hsa-let-7b-5p, hsa-miR-23b-3p, hsa-miR-26b-5p, hsa-miR-183-5p, hsa-miR-122-5p, hsa-miR-194-5p, hsa-miR-96-5p, hsa-miR-1303, hsa-miR-150-5p, hsa-miR-29c-3p, hsa-miR-34b-3p, hsa-miR-215-5p, hsa-miR-223-3p, hsa-miR-139-5p, hsa-miR-31-5p, hsa-miR-34a-5p,
hsa-miR-340-5p, hsa-miR-16-5p, hsa-miR-128-3p, hsa-miR-99a-5p, hsa-miR-484, hsa-miR-562, hsa-miR-29b-3p, hsa-miR-92a-3p, hsa-miR-221-3p, hsa-miR-181b-5p, hsa-miR-335-5p, hsa-miR-383-5p, hsa-miR-222-3p, hsa-miR-21-5p, hsa-miR-1226-3p, hsa-let-7i-5p, hsa-miR-135a-5p, hsa-miR-217-5p, hsa-let-7i, hsa-miR-24-3p, hsa-miR-376a-3p, hsa-miR-33a-5p, hsa-miR-199a-3p
